# positive regulation of neuron migration

Organism: Xenopus laevis
Source: Gene Ontology annotations
Aspect: biological process
Evidence codes: ISS sequence or structural similarity

Any process that activates or increases the frequency, rate or extent of neuron migration.

Genes annotated directly (1):
- plaa.S (phospholipase A2-activating protein S homeolog): acts upstream of or within, ISS

Identifier: GO:2001224
Synonyms: positive regulation of neuron chemotaxis; positive regulation of neuronal migration
Parent terms: is a positive regulation of cell migration; is a regulation of neuron migration
Regulates: positively regulates neuron migration
